Organism: Rattus norvegicus
Source: Reactome, Enrichment Map gene sets
Note: members projected from human orthologs

Genes (10):
- Sumo3 (small ubiquitin-like modifier 3)
- Senp5l1 (SUMO specific peptidase 5 like 1)
- Rwdd2b (RWD domain containing 2B)
- Senp2 (SUMO specific peptidase 2)
- Sae1 (SUMO1 activating enzyme subunit 1)
- Sumo2 (small ubiquitin-like modifier 2)
- Ube2i (ubiquitin-conjugating enzyme E2I)
- Senp1 (SUMO specific peptidase 1)
- Uba2 (ubiquitin-like modifier activating enzyme 2)
- Sumo1 (small ubiquitin-like modifier 1)

Pathway: Processing and activation of SUMO
Identifier: R-RNO-3215018.1
